MYBL2 (MYB proto-oncogene like 2)
Homo sapiens, ChEA3 tissue library, upper GI

Content: genes co-expressed with the factor in samples of this tissue

Co-expressed genes (300):
HOXD11, SRP9P1, C1QL4, PSPHP1, XRCC6P2, HMX1, HSPE1P3, NEK2P4, IQCJ-SCHIP1, KRT9, RP5-961K14.1, PPIAP9, SLC9A3P2, SSTR5, MTX1LP, TLX1, CCT5, VAX2, LHX3, SLC25A5P5, PKM, GEMIN8P4, HMGA1P8, FOXM1, RANP1,
EIF5A, CHCHD2P8, ABHD17AP4, ALX4, YBX1P2, HOXD12, KLK14, FSCN1, TIGD3, INHA, EGFR, CRYBB2, ULBP3, HOXC13, RP11-989E6.13, KRT18P28, VOPP1, GJA3, AL021546.6, XRCC6, MCM7, SCD, ANXA2P1, ALG1L6P, FAM201B,
PFN1, HDGF, YWHAZP2, CCT6A, TPX2, NCAPD2, PDIA3, RP11-262H14.5, SSU72L5, KLK6, HNRNPA1P8, RP11-5P18.10, HOXD13, RP11-500M8.7, CHCHD2, POLD2P1, YBX1, DUSP5P1, CDC25B, ALPP, LMNB1, CCT5P2, COL17A1, VAV2, AC018641.7,
HOXC10, EN1, POTEF, TSSK6, ACTL8, RP4-641G12.4, SSU72L2, AHCY, KRT8P14, CDH3, SPANXA1, SPANXA2, FASN, GTF2IP5, CHCHD2P2, UBQLN4P1, YWHAG, HTR6, ANLN, PLK1, RANGAP1, RP11-603B24.2, KPNA2, FIBCD1, EIF4H,
DEFB126, CSE1L, GAPDHP38, RP11-216L13.21, KRT74, PAX7, TEX19, GOT2, RP11-540B6.2, AC078899.1, GOLGA8K, PRPS1P2, LDHA, ESPNL, NECAB2, FAM53A, EEF1A1P16, DARS2, PPIAL4C, ACTBP1, MYOF, POTEKP, HNRNPA3P12, RP11-571M6.15, WNT7B,
AC090945.1, G6PD, RP11-146E13.5, RPSAP76, GAPDHP69, HOXC9, GAPDHP65, SAPCD2, RP11-244F12.1, MSN, CEP55, CCT3, WNT3A, HSPD1, PADI3, GAPDHP58, SPANXC, EEF1A2, TSSK5P, MCM4, RP11-550F7.1, CYP2F2P, BNIP3P11, RP11-61N20.3, KCNJ5-AS1,
KRT8P5, RANP6, HNRNPA1P59, AJUBA, TUBB4B, HNRNPA1P26, LPCAT1, RP11-447H19.1, ANKRD63, HNRNPA1P28, IRAK1, NUP210, RPL9P29, ARTN, KLK9, SPANXD, SH2D2A, RPN2, GAPDH, OXCT2, NSUN2, RBMXP2, AC097711.1, OR7C2, PXN,
FERMT1, NUTM2F, HNRNPA3P10, SENP3-EIF4A1, RFWD3, AC002985.3, PCNPP1, RP11-458F8.1, TPI1P2, CS, TIMCCP1, SF3B3, PCNA, NKX1-2, TUBB2BP1, SNRPB, ADRA1B, NUP188, CPA5, NRG1, ZNF280A, KRT8P13, ARF3, CYCSP39, ZNF488,
XRCC6P5, PKMP5, SLC7A8, SLC3A2, TAS2R38, DAMA-236L13.20, SUMF2, HSPE1-MOB4, ST13P12, SUPT16H, POM121, RP4-738P11.4, MTSS2, RPS4XP3, UCN2, KRT8P48, CAPN1, CTC-308K20.3, YWHAZP4, RP11-390G14.1, EIF3B, OLR1, ZNF572, OAS3, ST13P13,
PRNP, RP11-565P22.6, MCM2, ARHGAP42P2, CTD-3074O7.11, SNRPFP1, NOLC1, RP11-761N21.2, KREMEN2, EIF4A1P7, RP11-34P13.16, ACTG1P24, TRIP13, PGAM1, KDM1A, KRT8P32, TAGLN2, SLC25A5, RP5-850E9.3, ACTG1P11, ACTG1P2, PSPH, KRT8P8, HMGA1P1, HSPD1P5,
MYH9, TOMM34, H2BW1, CTD-2033A16.2, MT-CO1, RP11-274B21.4, MATN3, PPP1R26, ANXA2P3, HOXD9, TVP23C-CDRT4, RP11-598P20.3, TPD52L2, TP53TG5, GNRHR2P1, LGALS3BP, UNC13D, TPM3, CAV1, HSP90AB1, AURKA, ITGA6, SCDP1, RP11-343C2.11, GRIN2D,
PRR25, AC096582.9, HK2P1, ITGB4, ELF4, NPBWR1, SETP14, UGT1A2P, CDC6, NDC1, ACTBP2, GART, SLC39A1, ACTG1P15, RP11-651P23.4, PKDREJ, OR2AG2, PSMD2, ISY1-RAB43, SURF4, NUCLEOLIN, AC005336.4, BNC1, EIF3C, ST13P4
